Gene set: 18667080-TableS6
Species: Homo sapiens
Database: Harmonizome dataset GeneSigDB Published Gene Signatures
Study: PMID:18667080
Link: http://genesigdb.org/genesigdb/signaturedetail.jsp?signatureId=18667080-TableS6
Set type: PubMedID
Association: gene-PubMedID associations by PubMedID of publication reporting gene signature
Measurement: association by data aggregation

Genes (78):
RFC4, CCND2, RSL1D1, CDK1, PSG1, MSH2, ANP32B, HSPA9, TOP1, BTG1, COL5A1, BICD2, ILF3, ASS1, MEG3, CTSB, EIF3A, GNG11, SNORA70, BRCA1, LDHB, EIF3C, HSP90AB1, MACROH2A1, COL1A1,
MYC, SRSF7, RARA, CDC25A, COL1A2, RPL35, SRP9, AXL, ID2, CLU, HSP90AA1, RPS9, TFRC, NME1-NME2, DHFR, MCC, HSPA1B, HNRNPD, ATP5IF1, RRS1, H2AZ1, TPT1, SNORA3A, SLC25A6, EPRS1,
VRK1, TSPAN3, THBS1, MIF, EEF2, TXN, RPL5, RPS16, CCNB1, MCM4, COL3A1, DDX50, ANXA2P2, ACTR2, RPS19, SNORA67, EBAG9, PUM3, TUBB2B, KRT5, COL4A1, PRDX4, IMPACT, PAICS, P2RX2,
SET, COL6A1, HSPD1
